microRNA set: Amniota
Species: Mus musculus
Database: miEAA, MirGeneDB node locus precursor

microRNAs (2):
mmu-mir-3065 mmu-mir-490
